# synaptic vesicle fusion to presynaptic active zone membrane

Organism: Sus scrofa
Source: Gene Ontology annotations
Aspect: biological process
Evidence codes: IBA biological aspect of ancestor; IEA electronic annotation

Fusion of the membrane of a synaptic vesicle with the presynaptic active zone membrane, thereby releasing its cargo neurotransmitters into the synaptic cleft.

Genes annotated directly (1):
- PRRT2 (proline rich transmembrane protein 2): involved in, IBA; IEA

Genes annotated directly: involved in, IBA (5):
SNAP25, STX2, STX11, SNAP29, SNAP23

Identifier: GO:0031629
Synonyms: synaptic vesicle fusion to pre-synaptic membrane; synaptic vesicle fusion to presynaptic membrane
Parent terms: is a synaptic vesicle membrane organization; is a vesicle fusion to plasma membrane; part of synaptic vesicle exocytosis
